# beta-mannosidosis

Organism: Homo sapiens
Source: Harmonizome dataset DISEASES Text-mining Gene-Disease Association Evidence Scores
Set type: disease
Association: gene-disease associations from automated text-mining of biomedical literature
Measurement: association by text-mining

A lysosomal storage disease that has_material_basis_in deficiency of the beta-A-manosidase enzyme resulting in the disruption of N-linked glycoprotein oligosaccharide catabolism. (Human Disease Ontology, DOID_3633)

Genes (19):
- MANBA (mannosidase beta)
- MGAT4C (MGAT4 family member C)
- MAN2B1 (mannosidase alpha class 2B member 1)
- SGSH (N-sulfoglucosamine sulfohydrolase)
- CNP (2',3'-cyclic nucleotide 3' phosphodiesterase)
- NAGA (alpha-N-acetylgalactosaminidase)
- SYCP3 (synaptonemal complex protein 3)
- PRAMEF20 (PRAME family member 20)
- GCNT4 (glucosaminyl (N-acetyl) transferase 4)
- GCNT1 (glucosaminyl (N-acetyl) transferase 1)
- MAG (myelin associated glycoprotein)
- GCNT2 (glucosaminyl (N-acetyl) transferase 2 (I blood group))
- HEXD (hexosaminidase D)
- AGA (aspartylglucosaminidase)
- TSKU (tsukushi, small leucine rich proteoglycan)
- MBP (myelin basic protein)
- GAA (alpha glucosidase)
- MAOA (monoamine oxidase A)
- HEXA (hexosaminidase subunit alpha)
